GO term: host-mediated activation of viral process
Species: Gallus gallus
Database: Gene Ontology annotations
Description: A process in which a host organism initiates, promotes, or enhances the normal execution of a biological process being mediated by a virus with which it is infected.
Identifier: GO:0044794
Synonyms: positive regulation by host of viral process
Parent terms: is a host-mediated perturbation of viral process
Child terms with annotated genes: host-mediated activation of viral transcription (11); host-mediated activation of viral genome replication (8)
Aspect: biological process
Evidence codes: IEA electronic annotation

Genes annotated directly: involved in, IEA (6):
A0A8V0ZS95, CAV2, CSF1R, IGF2R, PAIP1, ZDHHC9

Further genes annotated to more specific terms (17):
- CCNT1 (cyclin T1)
- CDK9 (cyclin dependent kinase 9)
- CTDP1 (CTD phosphatase subunit 1)
- EEF1A1 (eukaryotic translation elongation factor 1 alpha 1)
- EP300 (E1A binding protein p300)
- HSPA8 (heat shock protein family A (Hsp70) member 8)
- JUN (Jun proto-oncogene, AP-1 transcription factor subunit)
- NUCKS1 (nuclear casein kinase and cyclin dependent kinase substrate 1)
- SMARCA4 (SWI/SNF related, matrix associated, actin dependent regulator of chromatin, subfamily a, member 4)
- SMARCB1 (SWI/SNF related, matrix associated, actin dependent regulator of chromatin, subfamily b, member 1)
- SNW1 (SNW domain containing 1)
- STOM (stomatin)
- TBC1D20 (TBC1 domain family member 20)
- TFAP4 (transcription factor AP-4)
- YTHDC2 (YTH domain containing 2)
- ZFYVE1 (zinc finger FYVE-type containing 1)
- ZNF639 (zinc finger protein 639)
